Gene list: cellular biogenic amine catabolic process
Species: Homo sapiens
Database: Harmonizome dataset GO Biological Process Annotations 2023
Description: The chemical reactions and pathways occurring at the level of individual cells resulting in the breakdown of biogenic amines, any of a group of naturally occurring, biologically active amines, such as norepinephrine, histamine, and serotonin, many of which act as neurotransmitters. (Gene Ontology, GO_0042402)
Link: http://amigo.geneontology.org/amigo/term/GO_0042402
Set type: biological process
Association: gene-biological process associations from curated gene annotations
Measurement: association by literature curation

Genes (8):
- ALDH7A1 (aldehyde dehydrogenase 7 family member A1)
- CHDH (choline dehydrogenase)
- COMT (catechol-O-methyltransferase)
- DMGDH (dimethylglycine dehydrogenase)
- HNMT (histamine N-methyltransferase)
- LRTOMT (leucine rich transmembrane and O-methyltransferase domain containing)
- SLC44A1 (solute carrier family 44 member 1)
- SMOX (spermine oxidase)
